Organism: Dictyostelium discoideum
Source: Gene Ontology annotations
Aspect: biological process
Evidence codes: IEA electronic annotation

Genes annotated directly (1):
- spt5 (transcription initiation factor Spt5): involved in, IEA

Further genes annotated to more specific terms (9):
- cycK (hypothetical protein)
- DDB_G0278487 (CDK family protein kinase)
- DDB_G0277543 (CCCH-type zinc finger-containing protein)
- gtf2f1 (transcription initiation factor IIF subunit alpha)
- cdk9-2 (CDK family protein kinase)
- DDB_G0284195 (hypothetical protein)
- cdk9-1 (CDK family protein kinase)
- cdc73 (RNA polymerase II complex component)
- DDB_G0268678 (TH1 family protein)

GO term: regulation of DNA-templated transcription elongation
Any process that modulates the frequency, rate or extent of transcription elongation, the extension of an RNA molecule after transcription initiation and promoter clearance by the addition of ribonucleotides catalyzed by a DNA-dependent RNA polymerase.
Identifier: GO:0032784
Synonyms: regulation of DNA-dependent transcription, elongation; regulation of DNA-templated transcription, elongation; regulation of transcription elongation, DNA-dependent
Parent terms: is a regulation of DNA-templated transcription
Regulates: regulates DNA-templated transcription elongation
Child terms with annotated genes: negative regulation of DNA-templated transcription, elongation (3); positive regulation of DNA-templated transcription, elongation (6); regulation of transcription elongation by RNA polymerase II (7)
